# Lymphoma_Staub09_39genes

Organism: Homo sapiens
Source: GeneSigDB
Tissue: Lymphoma
Study organism: Human
Platform: affy_U133A
Source paper: PMID 19399471, Table11

Table 1 Summary of WIPF1 correlation and survival/relapse association for 38 core genes of the WIPF1 module and WIPF1 itself A core set of 38 genes of the WIPF1 module (discovered in the Aronow data set) for which WIPF1 coexpression could be double validated in the
Ayers and Staub data sets at stringent thresholds are listed here together with the p values of their WIPF1 correlation tests and of their survival/
relapse association tests. A list of results for the full set of 112 genes of the WIPF1 module is given in Supplementary Table 2.

Genes (37):
MOB3B, TXNIP, NF1, AVEN, PGM1, AGGF1, DECR2, C12orf43, RIOX2, WIPF1, SCUBE2, HSPA14, CCL16, DEDD, DDX50, GTPBP2, PLA2G2E, UBE2E3, MADCAM1, BIN1, SH2B1, RLIG1, DTX4, CHRDL1, SLC39A7,
AXL, SLC24A1, MRPL16, CYLC1, NIP7, MS4A12, THBD, NT5E, ZNF230, NLK, EFHD2, C1QB
